# rest of cerebellum

Organism: Mus musculus
Source: Alliance of Genome Resources curated wild-type expression
Aspect: anatomical structure
Further genes annotated only to more specific terms: 623

Genes expressed here (9):
- Dcps (decapping enzyme, scavenger): (TS23, RNA in situ) PMID:21267068
- Dpyd (dihydropyrimidine dehydrogenase): (TS23, RNA in situ) PMID:21267068
- Fabp7 (fatty acid binding protein 7, brain): (TS23, RNA in situ) PMID:21267068
- Lypd1 (Ly6/Plaur domain containing 1): (TS23, RNA in situ) PMID:21267068
- Nutf2 (nuclear transport factor 2): (TS23, RNA in situ) PMID:21267068
- Nyap1 (neuronal tyrosine-phosphorylated phosphoinositide 3-kinase adaptor 1): (TS23, RNA in situ) PMID:21267068
- Sh3rf2 (SH3 domain containing ring finger 2): (TS23, RNA in situ) PMID:21267068
- Slc35f1 (solute carrier family 35, member F1): (TS23, RNA in situ) PMID:21267068
- Spred3 (sprouty-related EVH1 domain containing 3): (TS23, RNA in situ) PMID:21267068

Identifier: EMAPA:18559
Parent terms: part of cerebellum
Child terms with annotated genes: rest of cerebellum mantle layer (324); rest of cerebellum marginal layer (181); rest of cerebellum ventricular layer (286)
